Organism: Mus musculus
Source: RegNetwork

Targets (55):
Lrrc39, Pafah1b1, Mdga1, Lrrc59, Cpeb3, Nfat5, Nhlh1, Efnb1, Hnrnpa3, H3f3b, Cx3cl1, Mylk2, Hoxa10, Ttbk1, Epb41, Rfx4, Rad23b, Syncrip, Gnai2, Kcmf1, Tll1, Gcsam, Phf8, Ankrd34a, Gad1,
Eda, Dedd, Nalf1, Pappa, Onecut2, Ctcf, Serbp1, Iqsec2, Rgp1, Srpk2, Rgs3, Osr2, Shb, Nol4l, Hapstr1, Kif16b, Crebzf, Egr3, Ank1, Adam11, Foxp2, Psme3, Rsf1, Cyp46a1, Cap1,
Msi2, Usp9x, Atrx, Pou6f1, Pfn2

Regulator: mmu-miR-1188-5p
